NFIL3 (nuclear factor, interleukin 3 regulated)
Homo sapiens, ChEA3 tissue library, cervix

Content: genes co-expressed with the factor in samples of this tissue

Co-expressed genes (300):
SERTM1, GEM, MSX2, TAC1, MEDAG, ZNF331, EVX2, NR4A2, PTGER2, C1QL2, RHOU, GADD45G, LIMS4, CHSY1, ACOX2, NME5, PLAAT5, AC026369.1, ASCL1, CABCOCO1, TSHZ3, IFTAP, RHOQ, FAM90A20, ADAMTS1,
FGF7, PWWP3B, VGLL2, DACT1, AC009237.2, FOXF1, TP53INP2, RBM24, TRBVB, NPM2, NAP1L5, AFF2, DACH1, CHST2, COL1A2, TWIST2, GSC, HECA, ITM2B, RP11-72M10.4, PROX1, SESTD1, RORB, HOXD13, KAT2B,
CD302, S1PR3, RXFP1, CD248, UBL3, SLC7A8, RCBTB2, HAND2, HSPB2, OLFML2B, PCDHGA5, ARHGAP24, LRCH2, SLC7A14, WT1, LRRN4CL, SERINC1, NFE2L2, DIRC1, DRAM1, RASSF3, ZIM2, HOXA13, ZNF334, DOK6,
ID2, COL24A1, B3GALNT2P1, RP11-11A9.2, GPNMB, TMOD1, TFAP2D, EMILIN2, COL14A1, PXK, KDM7A, SLC2A10, SNX9, SPHKAP, EDNRB, SATB1, SMPDL3A, WNT2, NLGN1, PCDHGA3, CPQ, DIXDC1, KERA, NKAPL, MAN1A1,
MDFIC, PRRX1, FAM131B, DPP4, STC1, CMTM3, CTSK, TSHZ1, DCN, TMEM119, BEX4, CNRIP1, AZI2, FBXL5, ZC2HC1A, SARAF, VAT1L, TACR3, MRAS, RSPO2, MITF, MAF, EIF2AP4, WIPF1, MMP2,
FAM162B, DUX4L50, SNAP91, MMP23A, CAMK2D, PJA2, TMEM252, PMP22, MICU3, SCPEP1, ADAMTS5, PCDHA6, C1S, TCEAL8, GPC6, LUM, NUCB2, MAGEH1, SNX30, SFRP1, PCDHB7, COL6A3, RRAGC, HEPH, HOXD12,
TPST1, PCDHGB7, PCDHGB4, C1QTNF5, CNTN3, PCDHGA12, MSTN, PCDHB3, SPON2, CYBRD1, BRINP1, TMEFF1, PCDHA3, MYZAP, RSPO1, TMEM232, STON1, TMEM35A, FAM20A, ABCA6, DCAF12L2, MCHR1, QPCT, AKAP19, MTCL3,
TCEAL7, METTL24, H2BW2, BEX5, LHFPL3, PAM, TCEAL5, TMEM100, PIGFP1, RET, RP11-603B24.1, PDZRN3, TMEM150C, CHRM2, SPMIP4, NEFM, SYT11, NPM1P33, CDO1, PLXDC2, RP11-578F21.10, SELENOP, UFM1, ANGPTL2, ACSS3,
WBP1L, BCL2L10, TCEAL9, TSHB, PLPP4, INSIG1, STK25P1, FAM216B, HBP1, DOK5, SERPINF1, WIPI1, TMEM132D, CEMIP, XG, TMOD2, CPXM1, CXCL12, DEUP1, BDH2, RP4-592A1.4, CHMP1B, PCDHGA2, CAB39L, NSMAF,
CTSO, SLC40A1, C1R, PDGFD, RP3-403A15.1, TBC1D3E, KIAA1755, ZNF804A, CALD1, CFAP95, GLIPR2, LRFN5, RP11-385J1.3, NDN, CD200, SUSD1, PENK, CSNK1A1L, VCAN, GSPT2, ADAM33, PCDHB5, KCND2, MASP1, C6orf118,
MKX, MROH9, RNF144A, NIPAL2, ARLN, RAB23, PDE4B, PAMR1, TCEAL2, CLMP, DNALI1, RP1-146I3.1, HCAR3, RPS4XP8, DNAJC18, ID4, HFM1, KRTAP17-1, RP11-298C3.2, IRS1, NAMPT, RP5-944M2.4, ZBBX, SPATA18, PLXNC1,
PCDHA8, RPL31P35, CFAP210, AP1S2, PF4V1, RP11-95M15.2, PLEKHH2, RP11-325E14.2, EEF1B2P2, NIPSNAP3B, CIMIP1, GTF2IP4, RP11-325O24.2, SETP9, SOX6, RP11-548N1.1, SUB1P1, AC079834.1, RPS4XP21, COPS8P2, GPR137B, GYPC, HSD17B14, SPATA2P1, FOXO1
